microRNA: hsa-miR-455-3p
Species: Homo sapiens
Database: DIANA-TarBase v9

Targets supported by CLASH (8):
PPIA LRP11 RRP7A HSP90AB1 POLR2B EEF1A1 BTF3 PGM3

Targets supported by CLASH, qCLASH (1):
RPL8

Targets supported by Chimeric fragments (1):
- PRPF8 (pre-mRNA processing factor 8)

Targets supported by Chimeric fragments, qCLASH (1):
- BPNT2 (3'(2'), 5'-bisphosphate nucleotidase 2)

Targets supported by ELISA, Luciferase Reporter Assay, qPCR (1):
- SERPINA1 (serpin family A member 1)

Targets supported by HITS-CLIP (155):
GPC1, LRRC7, HECTD1, ECD, RASA2, DYNLL1, ETV1, PTPN12, FES, QARS1, YWHAQ, PRTG, BLTP1, APPL1, U2SURP, NKTR, FCHSD2, PIK3CB, TAF5, GHITM, ZSWIM6, CDC40, EIF4G1, FBXW4, NUDT21,
DPM2, NMT1, TTC4, PANK1, TMEM126A, RIC8A, VSNL1, RANBP2, EZR, OGT, NBEA, ASPH, ARF6, TRIM36, HERC3, CLTC, REEP1, DNAJB11, MOSPD1, PHAF1, CNBP, CTSC, PNLIP, MLLT3, EIF3B,
TRIP13, WASHC5, ZNF106, MED25, SCN8A, CPEB4, ATOSB, PRUNE2, XPNPEP1, ENSG00000259522, CLPTM1, SLC2A13, LARP1, CKAP5, SGTA, PDCD6IP, DUSP6, GBF1, FNIP1, CMAS, KLHL23, WASHC4, MTMR9, CALU, DGLUCY,
KLHDC10, ZDHHC21, NUDT4, QSOX1, ATXN7, RAB12, MBNL1, HDLBP, RNF24, UBOX5, SCMH1, MBD1, ITFG1, DDX17, KIAA1586, TFAP2A, SESTD1, NDUFB5, ZNF362, CCDC47, RAD50, BIRC6, ACOT9, FLNB, TRAK2,
TM9SF1, EIPR1, AKAP12, MROH7-TTC4, PLCE1, SENP5, SLC23A2, FUT8, OPA1, DMXL2, DYNLL2, KLHL5, NLGN3, PEX5, PLCB1, DHX30, PHF21A, CTNNB1, PEX13, ZBTB18, RGPD2, ENSG00000254692, HIPK1, AKIRIN2, PLEKHB2,
FAM120A, TRMT2B, USP7, KALRN, DHX38, UBA5, ENSG00000288698, IARS2, MAP1LC3B, TRRAP, PKN2, SEMA3E, DHX29, CLSTN1, ENSG00000283782, WDR6, PTPRM, PFDN5, ZFAND5, SRPK1, HES1, TNPO1, MDFIC, ANP32B, AP1S2,
PLXDC2, PIK3R1, NUP188, SYNPR, DPP8

Targets supported by HITS-CLIP, Luciferase Reporter Assay (1):
- MAPK8 (mitogen-activated protein kinase 8)

Targets supported by HITS-CLIP, PAR-CLIP (3):
ATL2 LIN7C ZEB2

Targets supported by HITS-CLIP, qCLASH (5):
MTPN, PRKDC, CLIC4, MAP1B, WDR26

Targets supported by Luciferase Reporter Assay, TRAP, Western Blot, qCLASH, qPCR (1):
- MYC (MYC proto-oncogene, bHLH transcription factor)

Targets supported by PAR-CLIP (76):
ATOSA CLPTM1L RANBP6 ZNF622 HNRNPA0 NCOA3 UBQLN1 SYNE2 KAZN CNOT4 ADRB1 AFF4 ATP7A UBXN7 B2M YWHAE AGPAT3 PATZ1 CHIC1 ADHFE1 PRRC2C STK40 BRWD1 PATL1 ADNP
AKIRIN1 VAT1 C11orf58 CAB39 COPB1 EPHA5 ARK2N RBBP7 ACTA1 UGDH ZNF281 UQCC6 PLXND1 BRCA1 KLHDC2 FANCG ID2 HELB SEC61A1 TSC22D2 NF2 PPM1A FOXJ3 RPS6 SLC44A1
NFIB ASH1L SZT2 NSUN2 PUS7 CNEP1R1 ARHGAP17 MSH5 NUP153 RAB22A DDX24 USP1 TECPR2 RPL28 CASP8AP2 ACTB CCNT1 PLD2 PIK3R3 AP1B1 CAMSAP2 COPS7B CHEK2 RASA1 PRDX6
VCPIP1

Targets supported by qCLASH (114):
YWHAG, MT-ND4L, TAF10, AK4, NFAT5, ANKRD52, H3C7, RNASEH2B, HEXIM1, CPEB2, UBQLN2, GSPT1, H3C1, H3C8, ALG2, IPO7, H4C3, H3-5, ITPR2, BRK1, PSAP, PIP4K2A, LYPLA1, MED29, TPI1,
MT2A, VIRMA, ZCCHC14, WIPI1, ACAP2, ACTR3, RPL19, PNPLA6, KNTC1, MDC1, ACTR2, LRRK1, BMPR2, RPS16, H3C14, UBE2K, MAK16, TMEM256-PLSCR3, NOL4L, GNA11, KLF6, PSMB3, H3C15, PABPC1, HEATR3,
PHKB, CA12, RAB35, COPG1, USP11, SMG1, C5orf15, COG5, ARPC3, RPS2, DPYD, ADAMTS3, OGA, CCT3, PDS5A, TMEM178B, FAM241A, MT-ND4, NCAPH, TCP1, TXNIP, TM2D2, RPS24, THBS1, GRPEL1,
DCAF12, COL4A2, SLC25A1, MTREX, CXXC1, SEC13, TUBA1B, GOLGA4, RPL36A, CHD4, MORC4, CSNK1A1, MED13, SF1, LDB1, RPA1, DPY19L4, MAP3K9, EIF3CL, ACOX1, LRRFIP1, SMC2, PPP3CA, PANK3, WDR43,
RPLP1, ZNF292, PSAT1, TARS1, ENSG00000282988, PCCB, DCBLD2, TBCD, XPR1, CCZ1, PSMC6, SLC15A2, USP22, ARHGEF7
